Organism: Arabidopsis thaliana
Source: Plant Cistrome DAP-seq (O'Malley et al. 2016)
Assay: DAP-seq on native, methylated leaf genomic DNA
Peaks: 690
Target rule: peak summit from 1,000 bp upstream to 200 bp downstream of the gene start

Genes with a peak near their start (208):
ABA2, ABCB1, ABCG5, ABR1, ACR7, ADS2, AGP18, AKRP, APTX, AT1G04200, AT1G04670, AT1G05136, AT1G05860, AT1G11850, AT1G12230, AT1G15060, AT1G15825, AT1G15830, AT1G23300, AT1G23410, AT1G25400, AT1G26160, AT1G27210, AT1G28685, AT1G29470,
AT1G30800, AT1G32290, AT1G33250, AT1G36150, AT1G52325, AT1G52342, AT1G55365, AT1G55630, AT1G60380, AT1G61400, AT1G62333, AT1G66540, AT1G68340, AT1G69080, AT1G72170, AT1G78040, AT2G01010, AT2G01020, AT2G01021, AT2G01023, AT2G01680, AT2G07687, AT2G07981, AT2G08986, AT2G19410,
AT2G21130, AT2G32310, AT2G33550, AT2G36220, AT2G38870, AT2G39020, AT2G40200, AT2G40233, AT2G41760, AT2G42170, AT2G42320, AT2G45161, AT2G46120, AT2G46535, AT3G04650, AT3G07340, AT3G10439, AT3G10440, AT3G10930, AT3G11591, AT3G13500, AT3G14480, AT3G17400, AT3G18360, AT3G18362,
AT3G18535, AT3G24530, AT3G26610, AT3G26950, AT3G28330, AT3G29300, AT3G41761, AT3G41979, AT3G46570, AT3G48460, AT3G49230, AT3G50140, AT3G50682, AT3G60897, AT4G01400, AT4G01410, AT4G03610, AT4G05270, AT4G10130, AT4G10140, AT4G10270, AT4G11270, AT4G11870, AT4G12650, AT4G13110,
AT4G15120, AT4G16140, AT4G19410, AT4G21140, AT4G22580, AT4G27720, AT4G37895, AT5G02450, AT5G02870, AT5G05180, AT5G05240, AT5G09976, AT5G10340, AT5G11980, AT5G20225, AT5G25640, AT5G27980, AT5G39410, AT5G40540, AT5G41450, AT5G42120, AT5G49110, AT5G51920, AT5G58100, AT5G61412,
AT5G66060, AT5G67455, ATL43, ATMAP4K ALPHA1, ATRER1C1, AXS2, BGAL3, BSK7, BUBR1, CAK4, CEV1, CINV1, CLC-D, CRR21, CYP718, DEAR2, DEAR3, DGR2, DPA4, EMB2730, EMB2795, ERD3, EULS3, EXPB3, FU,
GALS1, GH9B18, GH9B8, GIK, GLDH, GulLO1, HAP6, HPR3, IMPA-2, LHCB6, LPP2, LRS1, MRPL11, MTHFR2, MTO3, MUR3, NCRK, NDF5, NEK3, NHL3, NP3, OPR1, OVA5, PDC3, PDE331,
PDF1.5, PDIL1-5, PERK14, PGL34, PGPS2, POM1, PRA1.G1, PRP2, PYL7, QUA1, RAD23A, RHL41, RHS12, RLK902, ROC3, ROF1, ROPGEF11, RPE, SEN2, SGT1B, sks14, SKS6, SLK1, SPL1, SUT2,
TLP-3, TOP3A, TPR3, U2.2, UGT85A5, VHA-A3, WIH1, XIB

Regulon: AT1G77640 binding targets
Family: AP2EREBP
Product: Integrase-type DNA-binding superfamily protein
GEO sample: GSM1925039
